Set: substrate adhesion-dependent cell spreading
Species: Homo sapiens
Database: Harmonizome dataset GO Biological Process Annotations 2025
Description: The morphogenetic process that results in flattening of a cell as a consequence of its adhesion to a substrate. (Gene Ontology, GO_0034446)
Link: http://amigo.geneontology.org/amigo/term/GO:0034446
Set type: biological process
Association: gene-biological process associations from curated gene annotations
Measurement: association by literature curation

Genes (36):
FERMT3 PARVA LPXN EFNA1 VAMP3 EPHA1 POPDC1 LAMA5 SRCIN1 ITGA8 ITGA4 PIK3R1 MICALL2 EPHB3 PEAK1 ITGB7 PARVB NTN4 LAMC1 PARVG KIF14 RADIL ITGAV ITGB3 TYRO3
FER ANTXR1 SRGAP2 RNASE1 RHOA LAMB1 ILK FN1 PXDN TEK FERMT2
